GO term: phosphatidylinositol-3,4-bisphosphate 3-phosphatase activity
Species: Drosophila melanogaster
Database: Gene Ontology annotations
Description: Catalysis of the reaction: 1-phosphatidyl-1D-myo-inositol 3,4-bisphosphate + H2O = 1-phosphatidyl-1D-myo-inositol 4-phosphate + phosphate.
Identifier: GO:0051800
Parent terms: is a phosphatidylinositol-3,4-bisphosphate phosphatase activity
Aspect: molecular function
Evidence codes: IEA electronic annotation; ISS sequence or structural similarity

Genes annotated directly (1):
- Pten (Phosphatase and tensin homolog): enables, IEA; ISS
